microRNA set: KCNJ6
Species: Homo sapiens
Database: miEAA, NPInter precursor

microRNAs (1):
- hsa-mir-663a
